Organism: Homo sapiens
Source: Enrichr library Rare Diseases AutoRIF ARCHS4 Predictions
Set type: genes associated with a disease
Resource: https://amp.pharm.mssm.edu/geneshot/

Genes (200):
ABCC1, ABCD1, ACP5, ADORA2A, AGPAT3, AKT1, AMDHD2, AMPD3, ANAPC2, ANXA5, AP1B1, APH1A, ARAP1, ARHGAP31, ARHGEF11, ARHGEF2, ATP13A3, ATXN2L, B4GALT5, BAG6, BCL3, BLTP2, C1QA, C1QC, CCDC71,
CCR5, CD274, CD40, CD68, CDK2, CEBPB, CERS2, CH507-9B2.1, CHMP4B, CHST11, CLCN7, CLUH, CMTR1, CREG1, CTSA, CTSB, CTSD, CTSH, CTSL, CTSZ, CYP27A1, DHX38, DHX58, DNM2, DOT1L,
DPP7, DUSP5, EHBP1L1, EHD1, EIF3B, ELF4, ELL, EMILIN2, EPOP, ERF, EXOC3, FAM120A, FBRS, FCGRT, FLII, FLVCR2, FTL, FURIN, GAA, GAK, GANAB, GCN1, GM2A, GNS, GPR84,
GRAMD1A, GRINA, GRN, HEXB, HIRA, HTT, ICAM1, IER3, IFI30, IGF2R, ILRUN, INSIG1, ISY1-RAB43, KDM5C, KHNYN, KIAA2013, LAMP1, LAP3, LGALS9, LHFPL2, LILRB4, MAFG, MAN2B1, MAPKAPK2, MED15,
MGAT1, MITF, MLANA, MMP19, MOGS, MSC, MYO9B, NAGLU, NFE2L2, NFKB1, NFKB2, NFKBIE, NINJ1, NOP9, NPLOC4, NUCB1, OGFR, OSGIN1, P4HB, PACSIN2, PFKFB3, PHRF1, PI4K2A, PI4K2B, PIM3,
PLAUR, PLEKHM2, PLEKHO2, POM121, PPIF, PPP6R1, PSAP, PTPN1, RAB20, RAB35, RAB5C, RAB7B, RAPGEF1, RELB, REXO1, RIPK1, RNF19B, SBNO2, SDF4, SEC61A1, SEPTIN9, SIGLEC1, SIRPA, SLAMF7, SLC15A3,
SLC16A6, SLC39A7, SLC43A3, SLC45A2, SLC4A2, SMG5, SNX9, SPHK1, SPSB1, SQOR, SQSTM1, SRC, STAT5A, STK40, SUPT6H, SZRD1, TAOK2, TBC1D2B, TEKTIP1, TGOLN2, TICAM1, TMBIM1, TMEM127, TMEM63B, TNFRSF14,
TNIP1, TNS3, TOM1, TPP1, TRAF1, TRAPPC10, TRIM25, TRIP10, TTYH3, TYR, U2AF2, UAP1L1, UBE2Z, UBR4, UNC93B1, UPF1, USF2, USP12, USP19, VAC14, WDR1, WDR81, XAB2, ZC3H12A, ZDHHC5

Gene set: Ocular melanoma
